Organism: Canis lupus familiaris
Source: Gene Ontology annotations
Aspect: biological process
Evidence codes: IEA electronic annotation

Genes annotated directly (1):
- SLC17A9 (solute carrier family 17 member 9): involved in, IEA

GO term: purine nucleotide import into lysosome
The directed import of purine nucleotide from the cytosol, across the lysosomal membrane, into the lysosome.
Identifier: GO:0141013
Parent terms: is a lysosomal transport; is a vacuolar transmembrane transport; is a purine-containing compound transmembrane transport
